Organism: Homo sapiens
Source: GeneSigDB
Tissue: Stem Cell
Study organism: Human
Platform: affy_U133A
Source paper: PMID 17234769, TableS4a1

Genes (32):
MDK RP3-497J21.1 PAPSS2 GSDME CR1 DHCR7 MVD CTNNB1 NPR3 CYFIP2 FGFR4 ACLY ELL2 FDPS HMGCS1 GLB1 PSMD14 HMGCR FDFT1 GALC FBN2 CD163 IGF2BP3 INS-IGF2 MSMO1
AC000120.8 MAPRE3 NREP HPGD DLC1 KIF2A COL11A1

Signature: StemCell_West07_56genes_FetalvsAdultNormalCortex
Table S4a. Upregulated in Pediatric Tumor vs Normal (Zam) compared to Fetal vs Adult Normal Cortex (Rainey) 
